# ML385

Organism: Homo sapiens
Source: Probes & Drugs

Targets (7):
- HPGD (15-hydroxyprostaglandin dehydrogenase): biochemical pActivity 5.0
- L3MBTL1 (L3MBTL histone methyl-lysine binding protein 1): biochemical pActivity 4.4
- MAFG (MAF bZIP transcription factor G): biochemical pActivity 5.72
- NFE2L2 (NFE2 like bZIP transcription factor 2): biochemical pActivity 5.72
- POLB (DNA polymerase beta): biochemical pActivity 6.6
- PTPN11 (protein tyrosine phosphatase non-receptor type 11): biochemical pActivity 5.7
- RORC (RAR related orphan receptor C): biochemical pActivity 6.9
